# PD229006

Organism: Homo sapiens
Source: Probes & Drugs

Targets (9):
- CYP2C19 (cytochrome P450 family 2 subfamily C member 19): biochemical pActivity 6.5
- LMNA (lamin A/C): biochemical pActivity 5.0
- CYP3A4 (cytochrome P450 family 3 subfamily A member 4): biochemical pActivity 4.5
- MAPT (microtubule associated protein tau): biochemical pActivity 4.85
- ALDH1A1 (aldehyde dehydrogenase 1 family member A1): biochemical pActivity 7.8
- CYP2C9 (cytochrome P450 family 2 subfamily C member 9): biochemical pActivity 5.45
- CYP1A2 (cytochrome P450 family 1 subfamily A member 2): biochemical pActivity 6.05
- CYP2D6 (cytochrome P450 family 2 subfamily D member 6 (gene/pseudogene)): biochemical pActivity 5.3
- FTL (ferritin light chain): biochemical pActivity 4.85
